Organism: Homo sapiens
Source: miEAA, GO Annotations indirect mature

microRNAs (302):
hsa-let-7a-3p, hsa-let-7b-3p, hsa-let-7b-5p, hsa-let-7f-1-3p, hsa-let-7f-2-3p, hsa-miR-101-3p, hsa-miR-106a-5p, hsa-miR-106b-3p, hsa-miR-106b-5p, hsa-miR-1185-1-3p, hsa-miR-1185-2-3p, hsa-miR-1228-3p, hsa-miR-1237-5p, hsa-miR-124-3p, hsa-miR-1249-5p, hsa-miR-1250-3p, hsa-miR-125a-5p, hsa-miR-125b-5p, hsa-miR-126-5p, hsa-miR-1279, hsa-miR-128-1-5p, hsa-miR-128-2-5p, hsa-miR-1297, hsa-miR-130a-3p, hsa-miR-130b-3p,
hsa-miR-130b-5p, hsa-miR-132-3p, hsa-miR-1321, hsa-miR-134-3p, hsa-miR-141-5p, hsa-miR-144-3p, hsa-miR-145-5p, hsa-miR-1468-3p, hsa-miR-149-3p, hsa-miR-149-5p, hsa-miR-151a-3p, hsa-miR-153-5p, hsa-miR-155-5p, hsa-miR-15a-5p, hsa-miR-15b-5p, hsa-miR-16-5p, hsa-miR-17-5p, hsa-miR-181a-2-3p, hsa-miR-1827, hsa-miR-183-5p, hsa-miR-186-5p, hsa-miR-18a-3p, hsa-miR-1910-3p, hsa-miR-192-3p, hsa-miR-192-5p,
hsa-miR-193b-3p, hsa-miR-195-5p, hsa-miR-197-3p, hsa-miR-199a-5p, hsa-miR-19a-3p, hsa-miR-19b-3p, hsa-miR-204-5p, hsa-miR-20a-5p, hsa-miR-20b-3p, hsa-miR-20b-5p, hsa-miR-21-5p, hsa-miR-2114-3p, hsa-miR-215-5p, hsa-miR-216b-3p, hsa-miR-223-3p, hsa-miR-24-1-5p, hsa-miR-2467-5p, hsa-miR-2682-3p, hsa-miR-2682-5p, hsa-miR-26a-1-3p, hsa-miR-26a-2-3p, hsa-miR-26a-5p, hsa-miR-26b-5p, hsa-miR-27a-3p, hsa-miR-27a-5p,
hsa-miR-27b-3p, hsa-miR-296-5p, hsa-miR-29a-5p, hsa-miR-300, hsa-miR-301a-3p, hsa-miR-301b-3p, hsa-miR-302a-5p, hsa-miR-302f, hsa-miR-30a-5p, hsa-miR-3125, hsa-miR-3130-5p, hsa-miR-3137, hsa-miR-3154, hsa-miR-3158-5p, hsa-miR-3163, hsa-miR-3188, hsa-miR-3192-3p, hsa-miR-32-3p, hsa-miR-320a-3p, hsa-miR-329-3p, hsa-miR-331-3p, hsa-miR-335-5p, hsa-miR-33a-5p, hsa-miR-34a-5p, hsa-miR-34b-5p,
hsa-miR-3609, hsa-miR-3613-3p, hsa-miR-362-3p, hsa-miR-3666, hsa-miR-3685, hsa-miR-377-3p, hsa-miR-377-5p, hsa-miR-378a-3p, hsa-miR-381-3p, hsa-miR-382-3p, hsa-miR-384, hsa-miR-3916, hsa-miR-3919, hsa-miR-3920, hsa-miR-3929, hsa-miR-3941, hsa-miR-3975, hsa-miR-410-3p, hsa-miR-411-5p, hsa-miR-423-3p, hsa-miR-424-5p, hsa-miR-4268, hsa-miR-4272, hsa-miR-4295, hsa-miR-4320,
hsa-miR-433-3p, hsa-miR-4423-3p, hsa-miR-4428, hsa-miR-4438, hsa-miR-4448, hsa-miR-4463, hsa-miR-4465, hsa-miR-4468, hsa-miR-4477a, hsa-miR-4478, hsa-miR-4480, hsa-miR-4482-3p, hsa-miR-4482-5p, hsa-miR-4488, hsa-miR-4490, hsa-miR-4499, hsa-miR-449b-3p, hsa-miR-449c-5p, hsa-miR-4510, hsa-miR-452-5p, hsa-miR-4524a-5p, hsa-miR-4524b-3p, hsa-miR-4524b-5p, hsa-miR-454-3p, hsa-miR-455-3p,
hsa-miR-4639-5p, hsa-miR-4641, hsa-miR-4645-3p, hsa-miR-4649-3p, hsa-miR-4652-3p, hsa-miR-4666a-3p, hsa-miR-4668-5p, hsa-miR-4676-3p, hsa-miR-4691-3p, hsa-miR-4697-5p, hsa-miR-4700-3p, hsa-miR-4722-3p, hsa-miR-4722-5p, hsa-miR-4728-5p, hsa-miR-4732-5p, hsa-miR-4739, hsa-miR-4743-3p, hsa-miR-4753-3p, hsa-miR-4756-5p, hsa-miR-4762-3p, hsa-miR-4763-5p, hsa-miR-4768-3p, hsa-miR-4768-5p, hsa-miR-4774-5p, hsa-miR-4775,
hsa-miR-4776-3p, hsa-miR-4789-5p, hsa-miR-4793-3p, hsa-miR-4795-3p, hsa-miR-4796-3p, hsa-miR-4799-5p, hsa-miR-485-5p, hsa-miR-494-3p, hsa-miR-497-5p, hsa-miR-5007-3p, hsa-miR-503-5p, hsa-miR-506-3p, hsa-miR-5089-5p, hsa-miR-509-3p, hsa-miR-519a-3p, hsa-miR-519b-3p, hsa-miR-519c-3p, hsa-miR-519d-3p, hsa-miR-526b-3p, hsa-miR-543, hsa-miR-545-5p, hsa-miR-548a-3p, hsa-miR-548ah-5p, hsa-miR-548aj-5p, hsa-miR-548ar-3p,
hsa-miR-548as-3p, hsa-miR-548av-5p, hsa-miR-548aw, hsa-miR-548az-3p, hsa-miR-548e-3p, hsa-miR-548f-3p, hsa-miR-548f-5p, hsa-miR-548g-5p, hsa-miR-548k, hsa-miR-548n, hsa-miR-548x-5p, hsa-miR-550a-5p, hsa-miR-5582-3p, hsa-miR-5582-5p, hsa-miR-5690, hsa-miR-5697, hsa-miR-590-3p, hsa-miR-596, hsa-miR-600, hsa-miR-603, hsa-miR-606, hsa-miR-6076, hsa-miR-6086, hsa-miR-6127, hsa-miR-6129,
hsa-miR-6130, hsa-miR-6133, hsa-miR-615-3p, hsa-miR-646, hsa-miR-647, hsa-miR-6499-3p, hsa-miR-6509-3p, hsa-miR-6511a-5p, hsa-miR-6512-3p, hsa-miR-6516-5p, hsa-miR-660-5p, hsa-miR-665, hsa-miR-6720-5p, hsa-miR-6727-3p, hsa-miR-6731-3p, hsa-miR-6746-5p, hsa-miR-6755-3p, hsa-miR-6757-5p, hsa-miR-6764-3p, hsa-miR-6770-5p, hsa-miR-6771-5p, hsa-miR-6772-3p, hsa-miR-6780a-3p, hsa-miR-6781-3p, hsa-miR-6781-5p,
hsa-miR-6785-5p, hsa-miR-6793-3p, hsa-miR-6797-3p, hsa-miR-6797-5p, hsa-miR-6804-5p, hsa-miR-6807-5p, hsa-miR-6808-5p, hsa-miR-6809-3p, hsa-miR-6817-3p, hsa-miR-6819-3p, hsa-miR-6823-3p, hsa-miR-6824-3p, hsa-miR-6832-3p, hsa-miR-6832-5p, hsa-miR-6833-3p, hsa-miR-6838-5p, hsa-miR-6842-3p, hsa-miR-6846-5p, hsa-miR-6848-5p, hsa-miR-6849-3p, hsa-miR-6859-5p, hsa-miR-6871-5p, hsa-miR-6873-3p, hsa-miR-6877-3p, hsa-miR-6883-5p,
hsa-miR-6884-5p, hsa-miR-6893-5p, hsa-miR-7-1-3p, hsa-miR-7-2-3p, hsa-miR-7-5p, hsa-miR-7110-3p, hsa-miR-7114-5p, hsa-miR-7151-3p, hsa-miR-7156-3p, hsa-miR-7160-3p, hsa-miR-7160-5p, hsa-miR-7515, hsa-miR-7849-3p, hsa-miR-7977, hsa-miR-8054, hsa-miR-8063, hsa-miR-8485, hsa-miR-877-3p, hsa-miR-877-5p, hsa-miR-890, hsa-miR-891b, hsa-miR-892c-3p, hsa-miR-93-3p, hsa-miR-93-5p, hsa-miR-940,
hsa-miR-944, hsa-miR-98-3p

microRNA set: chloride channel inhibitor activity (GO:0019869)
